majority die during P-stage
Drosophila melanogaster, FlyBase phenotype annotations (phenotypic class, or the anatomical structure affected)

A phenotype of a population that is the death of the majority of animals in that population during the P-stage.

Identifier: FBcv:0002010
Parent terms: is a some die during P-stage
Child terms with annotated genes: lethal - all die during P-stage (64); majority die during pupal stage (33); majority die during prepupal stage (2); majority die during pharate adult stage (14)
Aspect: phenotypic class

Genes whose perturbation gives this phenotype (26):
- Dbct (Dihydrolipoamide branched chain transacylase E2): Dbct<Δ> PMID:32680850
- DCP2 (Decapping protein 2): DCP2<tb> (recessive) PMID:32591349
- caz (cabeza): caz<2> PMID:25772687
- Upf2 (Upf2): Upf2<25G> (male) PMID:24429422
- Ykt6 (YKT6 v-SNARE): Ykt6<L162Q> PMID:38522068
- Nprl3 (Nitrogen permease regulator-like 3): Nprl3<1> PMID:27166823
- mle (maleless): mle<subRBD2> PMID:30649456; mle<subRBD2> (male limited) PMID:30649456
- Bcat (Branched chain amino acid transaminase): Bcat<CR00316-TG4.0> PMID:38416643
- Urm1 (Ubiquitin-related modifier 1): Urm1<n123> PMID:26715182
- eater (eater): eater<1> (nutrition conditional) PMID:32009293
- fry (furry): fry<MI12326-TG4.1> PMID:38479391
- Mocs2B (Molybdenum cofactor synthesis 2B): Mocs2B<MI07531> PMID:38416643
- Hinfp (Histone H4 transcription factor): Hinfp<2> PMID:34620709; Hinfp<B> PMID:34620709; Hinfp<1> PMID:34620709
- BckdhA (Branched chain keto acid dehydrogenase E1 subunit alpha): Bckdha<CR70145-TG4.2> PMID:38416643
- l(3)neo38 (lethal (3) neo38): l(3)neo38<CRISPR> (recessive) PMID:33171098
- DENR (Density regulated protein): DENR<KO> PMID:32938929
- cbc (crowded by cid): cbc<e00083> PMID:35132432; cbc<T7-1> PMID:35132432
- Nuak (Nuak family kinase): Nuak<17289> PMID:37713608
- Tsen54 (tRNA splicing endonuclease subunit 54): Tsen54<MI03405> PMID:35132432
- peg (pegasus): peg<Del1> PMID:34580289
- Ipk2 (Inositol phosphate kinase 2): Ipk2<40B> PMID:26647185; Ipk2<20B> PMID:26647185
- Rab19 (Rab19): Rab19<Gal4-KO> (heat sensitive) PMID:33666175
- CG6638 (uncharacterized protein): Ivd<CR70183-KO-kG4> PMID:38416643
- lgs (legless): lgs<1-5> PMID:28296634; lgs<2-8> (recessive) PMID:28296634
- Zasp66 (Z band alternatively spliced PDZ-motif protein 66): Zasp66<CRISPR> PMID:31123042
- ACOX1 (acyl-CoA oxidase 1): Acox1<CR00998-TG4.1> PMID:32169171

Further genes annotated to more specific terms (77):
AMPKalpha Asciz ash1 Atg1 Atg17 Atxn7 aurA ball bigmax Cad96Ca CCT4 CG11504 CG30022 CG7236 CG8004 CIA30 clu Cp190 DCAF12 Det Dhc64C Dmtn dom ecd Fbxl7
Flacc for FoxP fru hep hop Ino80 inv Khc Med MED15 MED19 MESR4 Miga mod(mdg4) moi mt:CoI mtd mtgo Nab2 NAT1 Nrd1 Nup358 Orc1 Paip1
pasha pcm PolE2 ptc Ptpa RanGAP Regnase-1 Rpt1 Set2 Shawn sicily SMC6 step stx Syx4 tefu Tet Tps1 Treh Trf2 ttv Usp5 Utx ver Vps8
wcy ZnT49B
